Organism: Homo sapiens
Source: Enrichr library PFOCR Pathways 2023
Set type: genes read from a pathway figure of a published paper
Resource: https://pfocr.wikipathways.org/

Genes (9):
CPT1A FABP4 GPR132 NLRP3 NOX4 PC PCX SPTLC1 UCP2

Gene list: PMC7312293 F2
Study: PMC7312293
